Organism: Homo sapiens
Source: Human Phenotype Ontology gene annotations
Further genes annotated only to more specific terms: 834

Genes with this phenotype in their diseases (3):
- EXT1 (exostosin glycosyltransferase 1): Multiple osteochondromas (ORPHA:321, frequent)
- EXT2 (exostosin glycosyltransferase 2): Multiple osteochondromas (ORPHA:321, frequent)
- LRP5 (LDL receptor related protein 5): Osteoporosis-pseudoglioma syndrome (ORPHA:2788, frequent)

Phenotype: Abnormal lower limb bone morphology
Identifier: HP:0040069
Synonyms: Abnormal morphology of bones of the lower limbs; Abnormal shape of bones of the lower limbs; Abnormality of lower limb bone
Parent terms: is a Abnormal limb bone morphology; is a Abnormality of the lower limb
Child terms with annotated genes: Abnormal metatarsal morphology (165); Abnormality of the tarsal bones (138); Abnormal femur morphology (319); Abnormal fibula morphology (63); Abnormal tibia morphology (116); Aplasia/hypoplasia involving bones of the lower limbs (415); Duplication involving bones of the feet (142); Synostosis involving bones of the lower limbs (33); Osteolysis involving bones of the lower limbs (14); Broad phalanx of the toes (48)
